Disease: GABA aminotransferase deficiency
Species: Homo sapiens
Database: Alliance of Genome Resources disease annotations
Description: A gamma-amino butyric acid metabolism disorder that is characterized by a defect in the gene coding for gamma-aminobutyrate transaminase, which is responsible for catabolism of gamma-aminobutyric acid (GABA), an important, mostly inhibitory neurotransmitter in the central nervous system, into succinic semialdehyde.
Identifier: DOID:0060174
Synonyms: 4 alpha aminobutyrate transaminase deficiency; GABA-transaminase deficiency; Gamma aminobutyrate transaminase deficiency; gamma aminobutyric acid transaminase deficiency; gamma-amino butyric acid transaminase deficiency
Parent terms: is a gamma-amino butyric acid metabolism disorder; is a amino acid metabolic disorder
Evidence codes: IAGP association of genotype and phenotype

Associated genes (1):
- ABAT (4-aminobutyrate aminotransferase): implicated, IAGP
